# presumptive intervein

Organism: Drosophila melanogaster
Source: Alliance of Genome Resources curated wild-type expression

Region of the wing pouch that will develop into an intervein (wing cell).

Genes expressed here (3):
- Eip93F (Ecdysone-induced protein 93F): (pupal stage P7, immunohistochemistry) PMID:22308414
- vn (vein): (wandering third instar larval stage, in situ reporter) PMID:22595244
- bs (blistered): (wandering third instar larval stage, immunohistochemistry) PMID:15073155; (pupal stage P6, in situ reporter) PMID:9310323; 4 more

Identifier: FBbt:00046042
Parent terms: is a anlage; part of wing pouch
